Gene set: TG(20:4(5Z,8Z,11Z,14Z)/18:3(9Z,12Z,15Z)/20:4(8Z,11Z,14Z,17Z))
Species: Homo sapiens
Database: Harmonizome dataset HMDB Metabolites of Enzymes
Link: http://www.hmdb.ca/metabolites/HMDB54271
Set type: metabolite
Association: protein-metabolite associations by manual literature curation
Measurement: association by literature curation

Genes (34):
- APOA1 (apolipoprotein A1)
- APOA4 (apolipoprotein A4)
- APOA5 (apolipoprotein A5)
- APOB (apolipoprotein B)
- APOC3 (apolipoprotein C3)
- APOE (apolipoprotein E)
- CD36 (CD36 molecule (CD36 blood group))
- CEL (carboxyl ester lipase)
- CES1 (carboxylesterase 1)
- CETP (cholesteryl ester transfer protein)
- CPT1A (carnitine palmitoyltransferase 1A)
- CPT1B (carnitine palmitoyltransferase 1B)
- CPT2 (carnitine palmitoyltransferase 2)
- DGAT1 (diacylglycerol O-acyltransferase 1)
- DGAT2 (diacylglycerol O-acyltransferase 2)
- LIPA (lipase A, lysosomal acid type)
- LIPC (lipase C, hepatic type)
- LIPE (lipase E, hormone sensitive type)
- LIPF (lipase F, gastric type)
- LIPG (lipase G, endothelial type)
- LPL (lipoprotein lipase)
- MGLL (monoglyceride lipase)
- MOGAT1 (monoacylglycerol O-acyltransferase 1)
- MOGAT2 (monoacylglycerol O-acyltransferase 2)
- MOGAT3 (monoacylglycerol O-acyltransferase 3)
- MTTP (microsomal triglyceride transfer protein)
- P4HB (prolyl 4-hydroxylase subunit beta)
- PLB1 (phospholipase B1)
- PNLIP (pancreatic lipase)
- PNLIPRP1 (pancreatic lipase related protein 1)
- PNLIPRP2 (pancreatic lipase related protein 2 (gene/pseudogene))
- PNPLA3 (patatin like domain 3, 1-acylglycerol-3-phosphate O-acyltransferase)
- PNPLA4 (patatin like domain 4, phospholipase and triacylglycerol lipase)
- SLC27A1 (solute carrier family 27 member 1)
